Compound: PRAMLINTIDE
Species: Homo sapiens
Database: DGIdb

Targets (6):
- CALCR (calcitonin receptor): agonist; GuideToPharmacology, TEND, TdgClinicalTrial
- RAMP3 (receptor activity modifying protein 3): TEND, TdgClinicalTrial
- TP53 (tumor protein p53): CGI
- RAMP2 (receptor activity modifying protein 2): TEND, TdgClinicalTrial
- GLP1R (glucagon like peptide 1 receptor): TTD
- RAMP1 (receptor activity modifying protein 1): TEND, TdgClinicalTrial
